# structural constituent of tooth enamel

Organism: Canis lupus familiaris
Source: Gene Ontology annotations
Aspect: molecular function
Evidence codes: IBA biological aspect of ancestor; IEA electronic annotation

The action of a molecule that contributes to the structural integrity of tooth enamel.

Genes annotated directly (4):
- LOC119868741 (amelogenin, X isoform-like): enables, IEA
- AMELX (amelogenin X-linked): enables, IEA
- ENAM (enamelin): enables, IBA; IEA
- AMBN (ameloblastin): enables, IEA

Identifier: GO:0030345
Parent terms: is a extracellular matrix structural constituent conferring compression resistance
